Phenotype: galactose metabolism variant
Species: Caenorhabditis elegans
Database: WormBase phenotype annotations
Description: Animals process dietary galactose differently than control animals, these differences can result in increased and or decreased levels of intermediary galactose metabolites.
Identifier: WBPhenotype:0002206
Parent terms: is a organism metabolism processing variant

Genes whose perturbation gives this phenotype (1):
- gale-1 (UDP-glucose 4-epimerase): (allele) WBPaper00045849
